Organism: Homo sapiens
Source: CellMarker 2.0
Tissue: Heart
Condition: normal

Marker genes (12):
- COL1A1 (collagen type I alpha 1 chain): experiment (PMID 33846360)
- FOXP2 (forkhead box P2): review (PMID 32446910)
- GATA4 (GATA binding protein 4): review (PMID 32446910)
- GATA6 (GATA binding protein 6): review (PMID 32446910)
- HAND2 (heart and neural crest derivatives expressed 2): review (PMID 32446910)
- HEYL (hes related family bHLH transcription factor with YRPW motif like): review (PMID 32446910)
- PDGFRB (platelet derived growth factor receptor beta): experiment (PMID 33682422)
- TBX18 (T-box transcription factor 18): experiment (PMID 34550725)
- TBX20 (T-box transcription factor 20): review (PMID 32446910)
- TBX5 (T-box transcription factor 5): review (PMID 33744937)
- TCF21 (transcription factor 21): review (PMID 32446910)
- WT1 (WT1 transcription factor): experiment (PMID 34550725)

Cell type: Epicardial cell, Heart
Cell Ontology: CL:1000309
Papers: Cardiac fibroblast diversity in health and disease. Matrix biology : journal of the International Society for Matrix Biology 2020 (PMID 32446910) | Sex-Specific Control of Human Heart Maturation by the Progesterone Receptor. Circulation 2021 (PMID 33682422) | Isolation and characterization of human embryonic stem cell-derived heart field-specific cardiomyocytes unravels new insights into their transcriptional and electrophysiological profiles. Cardiovascular research 2021 (PMID 33744937) | Uncovering transcriptional dark matter via gene annotation independent single-cell RNA sequencing analysis. Nature communications 2021 (PMID 33846360) | Epicardial differentiation drives fibro-fatty remodelingin arrhythmogenic cardiomyopathy. Science translational medicine 2021 (PMID 34550725)
